Uterus bilocularis
Homo sapiens, Enrichr library DisGeNET

Set type: genes associated with a disease
Resource: https://www.disgenet.org

Genes (10):
- DYNC2I1 (dynein 2 intermediate chain 1)
- DYNC2I2 (dynein 2 intermediate chain 2)
- TENM1 (teneurin transmembrane protein 1)
- WDR35 (WD repeat domain 35)
- AXIN1 (axin 1)
- EMX2 (empty spiracles homeobox 2)
- HOXA10 (homeobox A10)
- IFT80 (intraflagellar transport 80)
- HOXA13 (homeobox A13)
- DYNC2H1 (dynein cytoplasmic 2 heavy chain 1)
